Cell type: Cancer stem cell, Eye, Retinoblastoma
Species: Homo sapiens
Database: CellMarker 2.0
Papers: EpCAM is a putative stem marker in retinoblastoma and an effective target for T-cell-mediated immunotherapy. Molecular vision 2012 (PMID 22328825)
Tissue: Eye
Condition: Retinoblastoma

Marker genes (1):
- EPCAM (epithelial cell adhesion molecule): experiment (PMID 22328825)
